# protein complex involved in cell-matrix adhesion

Organism: Canis lupus familiaris
Source: Gene Ontology annotations
Aspect: cellular component
Evidence codes: IEA electronic annotation

Any protein complex that is capable of carrying out some part of the process of cell-matrix adhesion.

Genes annotated directly (1):
- VTN (vitronectin): part of, IEA

Further genes annotated to more specific terms (6):
COL27A1, EMILIN1, EMILIN2, EMILIN3, MMRN1, TNN

Identifier: GO:0098637
Parent terms: is a protein complex involved in cell adhesion
Child terms with annotated genes: collagen type XVII trimer (1); tenascin complex (1); EMILIN complex (3); multimerin complex (1)
